cellular response to type II interferon
Canis lupus familiaris, Gene Ontology annotations

Any process that results in a change in state or activity of a cell (in terms of movement, secretion, enzyme production, gene expression, etc.) as a result of an interferon-gamma stimulus. Interferon gamma is the only member of the type II interferon found so far.

Identifier: GO:0071346
Synonyms: cellular response to immune interferon
Parent terms: is a response to type II interferon; is a cellular response to cytokine stimulus
Child terms with annotated genes: type II interferon-mediated signaling pathway (5)
Aspect: biological process
Evidence codes: IBA biological aspect of ancestor; IEA electronic annotation

Genes annotated directly (1):
- GBP1 (guanylate binding protein 1): involved in, IBA; IEA

Genes annotated directly: involved in, IEA (16):
- AIF1 (allograft inflammatory factor 1)
- CAMK2A (calcium/calmodulin dependent protein kinase II alpha)
- CD200 (CD200 molecule)
- CELSR3 (cadherin EGF LAG seven-pass G-type receptor 3)
- DAPK1 (death associated protein kinase 1)
- DAPK3 (death associated protein kinase 3)
- EPRS1 (glutamyl-prolyl-tRNA synthetase 1)
- IL12RB1 (interleukin 12 receptor subunit beta 1)
- PDE12 (phosphodiesterase 12)
- RPL13A (ribosomal protein L13a)
- RPS6KB1 (ribosomal protein S6 kinase B1)
- SYNCRIP (synaptotagmin binding cytoplasmic RNA interacting protein)
- TLR2 (toll like receptor 2)
- TLR4 (toll like receptor 4)
- TNF (tumor necrosis factor)
- WNT5A (Wnt family member 5A)

Further genes annotated to more specific terms (5):
- IFNG (interferon gamma)
- IFNGR1 (interferon gamma receptor 1)
- IRF1 (interferon regulatory factor 1)
- JAK1 (Janus kinase 1)
- STAT1 (signal transducer and activator of transcription 1)
